Disease: autoinflammation with episodic fever and lymphadenopathy
Species: Homo sapiens
Database: GenCC gene-disease validity submissions
Identifier: MONDO:0030018

Genes (1):
- RIPK1 (receptor interacting serine/threonine kinase 1): moderate (autosomal dominant, Ambry Genetics); strong (autosomal dominant, Labcorp Genetics (formerly Invitae)) PMID:31827280 PMID:31827281; strong (autosomal dominant, PanelApp Australia) PMID:30026316 PMID:30591564
